Organism: Homo sapiens
Source: miEAA, miRTarBase mature

microRNAs (41):
hsa-let-7a-5p hsa-let-7b-5p hsa-let-7c-5p hsa-let-7d-5p hsa-let-7e-5p hsa-let-7f-5p hsa-let-7g-5p hsa-let-7i-5p hsa-miR-1288-5p hsa-miR-1303 hsa-miR-185-5p hsa-miR-192-5p hsa-miR-196a-5p hsa-miR-196b-5p hsa-miR-202-3p hsa-miR-215-5p hsa-miR-2467-3p hsa-miR-3123 hsa-miR-3125 hsa-miR-3166 hsa-miR-335-5p hsa-miR-3678-3p hsa-miR-3916 hsa-miR-3925-5p hsa-miR-423-5p
hsa-miR-4306 hsa-miR-4458 hsa-miR-4500 hsa-miR-4644 hsa-miR-513a-5p hsa-miR-570-3p hsa-miR-651-3p hsa-miR-6748-5p hsa-miR-6756-5p hsa-miR-6758-5p hsa-miR-6766-5p hsa-miR-6770-5p hsa-miR-6856-5p hsa-miR-6859-5p hsa-miR-7109-3p hsa-miR-98-5p

microRNA set: IGDCC4
